Regulator: Gmeb2 (glucocorticoid modulatory element binding protein 2)
Species: Mus musculus
Database: RegNetwork

Targets (11):
Aebp1 E4f1 Lhx2 Mcm6 Nfkb1 Polr1b Sp2 Ubp1 Vax2 Xbp1 Zfp277
